HOP-62
Homo sapiens, Enrichr library DepMap CRISPR GeneDependency CellLines 2023

Set type: genes whose CRISPR knockout reduces the fitness of a cancer cell line
Resource: https://depmap.org/

Genes (443):
GCSH, RBM18, NIPBL, ZNF486, PTMS, KIFBP, UBAP2L, MRPL19, PPP2R2A, MCMBP, WDR70, SMARCA4, SRRD, NDUFB4, BRCA2, MUS81, SELENOH, CIC, PDSS1, UFM1, BAP1, REV3L, SKIC2, MRPL58, EEF1A1,
CLK2, SCYL1, ZFC3H1, UBA5, PHLDB3, CCDC28A, HNRNPA1, TIPRL, RCE1, RPL36A, TCERG1, EPC2, EIF5B, BRCA1, ZNF143, DOCK5, FERMT2, POLE3, ELMO2, SFR1, METTL17, PCNX3, SETD5, WHAMM, NCKAP1,
PRCC, DOLPP1, UQCRQ, ATP5MC1, TUBG2, PPL, NDUFB8, ANXA8L1, VCL, NR2C2AP, XRCC1, COP1, HAP1, APOC1, RPS2, NDUFA13, SMG9, BLOC1S3, GOT2, ANP32E, ZFAND5, PRRC2A, LAMTOR4, ANKRD65, TNPO1,
WAC, MRPL50, MT1X, TAF6L, ZNRD2, DPM3, ZFX, KPNA2, ZNF658, ERAL1, BMP8B, SSR2, FRG2C, RNF31, PRR7, FANCF, ZNF285, ASCC3, CUL2, AP1G2, SVBP, EML2, AK2, EHMT2, GCN1,
TAFAZZIN, YTHDF2, DSCC1, RHOA, VPS4A, SDF2L1, CS, TAF1D, SLC25A5, ATXN7L3, SMIM7, KRAS, ZNF687, RSPH6A, BRK1, TRNAU1AP, TOR2A, MINDY2, MED24, VCPKMT, JMJD6, NDUFA2, ZNF593, DMRTC2, SCG5,
POLR1G, PPM1N, KRT8, LLPH, KLHL11, TMSB10, PARL, PLAUR, PSD4, GLRX5, CNOT9, MEX3A, TIMM8A, MYRF, CCNE1, MRPS18B, CD2BP2, TSEN34, ZNF273, AKIRIN1, MED15, DEFB129, TAF4, YME1L1, TXNDC9,
ZNF638, OR7G2, SSX1, YPEL1, XRCC2, APLP1, KRTAP4-3, CHKA, GMNN, CEPT1, KIAA1143, NME2, ZNF283, TSLIG3B, RRN3, UBE2S, GLRX3, PITRM1, TRAPPC6A, XAGE3, CEP131, STEEP1, CDK6, POLQ, TBC1D28,
TRAF2, LCE3A, NDUFA6, CA5A, PIGL, ITM2B, TMEM167A, HNRNPA0, COX15, MLX, EAF1, TTC9C, MRPL54, NAALADL1, MRPS26, ZFP36L1, FAHD2A, MRPS28, MED10, BCAP31, EPC1, ICE2, ZDHHC18, PPP6R3, APEX2,
RCOR1, NDUFS2, GP1BB, TMEM41B, NDE1, MSN, STRC, KLC3, TROAP, USP18, HUS1, SOWAHC, NPB, POLE4, SLC25A38, RPL7L1, IMMT, MPV17L2, INTS10, RPL23A, TACC3, PSMG1, ENDOG, ZNF792, LARP6,
NUDT17, MRPL16, DOLK, LCE1F, RBBP7, TBC1D10B, NFYA, PTBP1, FOSL1, ZNF281, ARL10, PDCD5, OR8I2, C9orf78, ACSL3, RAB4B, TRIO, MRPS27, PRKAR2A, ARMC10, BCDIN3D, ITGB5, GSTM4, KRTAP21-1, OR7C2,
DDN, EIF4EBP2, LAMTOR5, SPTSSA, TRMT10C, SUGP2, BRD2, TPM4, EIF3L, UFL1, NACA2, GPATCH1, VASP, ARID2, SINHCAF, SPICE1, LENG1, RPL15, WDR48, CYB5B, MIPEP, LGALS7B, MRPL46, COA5, COMTD1,
WWTR1, PKN2, SCAND1, MT2A, ZC3H13, KATNB1, HOXC5, TBC1D10C, CBFB, RPL13A, LSM12, TIMMDC1, KIF2C, C1QBP, SLC38A2, MRPS6, MRPS7, RPS10, CPAMD8, HES7, NUTM2A, RPL21, COX11, RPSA, TIPARP,
OR4K1, SLC3A2, WASHC3, TOX4, ILK, HLA-C, MAP3K7, COX6B1, CCDC137, YWHAZ, IGFLR1, TOP3B, FAM229A, PHF8, CANT1, DHX35, NCOA6, PRKRIP1, RAB5IF, PIGH, OR4N2, FADD, FBXO42, NDUFB1, ATP5ME,
NPM1, PPP1R3E, IER3IP1, TEN1, RPP25L, C17orf58, OGA, MRPS31, SNRPD3, NOA1, ZNF284, GRAP, PHF12, MED19, BOLA3, TWF1, USE1, CCDC6, GOLGA8M, DOCK7, MARCHF9, PEF1, MAGEH1, MCCD1, NCCRP1,
EPOP, MRPL44, COQ2, SCAF4, BARD1, UQCC3, LCE2C, SDHAF1, CNOT11, ATP23, CD177, EID2, RDH5, CCDC43, RABAC1, POLR3D, EEF1AKMT3, NPM3, NAF1, BNIP2, NFU1, ARHGAP11A, MRPL17, JUND, MRPS30,
UBFD1, ITGAV, SSX5, NPHS1, NAA30, CMIP, CYP2A13, UBR5, OR4C46, EIF1AY, TSC22D2, EGLN2, RNF168, MRPL48, INTS4, LSM14A, RPL41, RBM10, RELA, CBLC, SPRR1B, MZT2A, KLHDC8A, RPL35A, CXADR,
FCGR1A, RRAGA, CRK, TADA2A, MSL1, RNASEK, TSFM, SUMO2, CARM1, PYDC1, UBE2Z, KDM5C, SMG1, SLC30A9, PABIR1, NASP, TSLIG3C, CASC3, TM7SF2, KDM1A, VEZF1, DIP2B, VCF2, RPL6, ZNF217,
ARPC2, TLN1, PGLS, CNFN, UBA6, WDR36, TSR3, H1-2, LUC7L2, SHC1, ZNF296, UCHL5, PTK2, KIF18B, HEXIM1, UBIAD1, PDS5A, HJV
